Organism: Mus musculus
Source: Gene Ontology annotations
Aspect: biological process
Evidence codes: IBA biological aspect of ancestor; IEA electronic annotation; ISO sequence orthology; ISS sequence or structural similarity

Genes annotated directly (1):
- Fastkd5 (FAST kinase domains 5): involved in, ISS; IBA; IEA; ISO

Genes annotated directly: involved in, IBA (5):
Fastkd3 Fastkd1 Fastkd2 Fastk Tbrg4

Further genes annotated to more specific terms (21):
Angel1, Angel2, Cdk5rap1, Elac2, Gtpbp3, Hsd17b10, Lrpprc, Mettl8, Mto1, Mtpap, Pnpt1, Prorp, Rpusd4, Slirp, Supv3l1, Trit1, Trmt10c, Trmt5, Trmu, Trnt1, Trub2

GO term: mitochondrial RNA processing
The conversion of a primary RNA molecule transcribed from a mitochondrial genome into one or more mature RNA molecules; occurs in the mitochondrion.
Identifier: GO:0000963
Parent terms: is a RNA processing; is a mitochondrial gene expression; part of mitochondrial RNA metabolic process
Child terms with annotated genes: mitochondrial RNA 5'-end processing (4); mitochondrial RNA 3'-end processing (9); mitochondrial mRNA processing (3); mitochondrial tRNA processing (14); mitochondrial mRNA polyadenylation (4); mitochondrial polycistronic RNA processing (1)
